GO term: translation activator activity
Species: Xenopus tropicalis
Database: Gene Ontology annotations
Description: Any of a group of soluble proteins functioning in the activation of ribosome-mediated translation of mRNA into a polypeptide.
Identifier: GO:0008494
Parent terms: is a translation regulator activity
Aspect: molecular function
Evidence codes: IBA biological aspect of ancestor; ISS sequence or structural similarity

Genes annotated directly (4):
- ctif (CBP80/20-dependent translation initiation factor): enables, IBA
- dazl (deleted in azoospermia-like): enables, ISS; IBA
- mif4gd (MIF4G domain containing): enables, IBA
- paip1 (poly(A) binding protein interacting protein 1): enables, IBA
